# ASCL2 (achaete-scute family bHLH transcription factor 2)

Organism: Homo sapiens
Source: ChEA3 tissue library, urinary
Content: genes co-expressed with the factor in samples of this tissue

Co-expressed genes (300):
KRT86, APOBEC3H, FAM89B, KRT36, KRT33A, HS6ST1, SP6, CST3, JUP, DDR1, APCDD1, VWA1, DLX3, CYGB, VMA22, NEU2, ID1, RBBP8NL, CTDSP1, CORO1B, SLC44A2, KRT31, SRSF8, COMT, KRTAP1-3,
KRTAP3-3, MDFI, GPRC5D, KRTAP9-7, MMEL1, KRTAP4-6, KRTAP9-2, KRTAP9-8, CDC42EP5, NOTUM, KRTAP3-2, KRTAP9-4, IRX3, PEX39, KRTAP9-3, DNAL4, LY6G6C, P2RY2, CST1, SPINT2, KRT33B, KRTAP9-9, KLF2, DSG4, KRTAP2-1,
ZFP36L2, FGF4, LGALS3, JUNB, CIMIP1, AC092933.3, CST2, THEM6, MT4, VSIG8, HCST, EFNB1, RNF43, PSMB10, FCRL6, RP11-761N21.2, SIT1, CD8B, CRIP2, KRT71, PSORS1C2, SOX13, TCHH, RAB25, SIRPG,
KRT82, LPAR5, XCL2, KRT19, PLD3, XCL1, NPC2, CCL4L2, AP1M2, MAFB, CCL4, RP5-1174J21.1, CTD-2320J21.1, HES1, EVA1B, GZMA, KLRF1, CAPN1, HLA-DRB3, TCHHL1, RLBP1, MTND6P4, TRAC, AC037482.2, KRT39,
AC008759.1, KRT23, KRTAP3-1, BTF3P11, RNASE1, PRR9, EPN3, CXCL13, MTND4P24, PRSS22, SAMD10, MTND6P3, KRTAP4-3, RP11-40C6.2, APOBEC3C, TLE2, DGCR2, CTA-276O3.4, CD4, RP11-12M9.3, POU2AF2, OR10H2, PTGER4, LLGL2, TPSB2,
RARG, CSTB, RPL7P9, EPHB3, MYH14, RP11-563H6.1, SYK, FAM110A, EIF1P3, IL17RE, RP11-345J4.6, IGHG3, RPS23P8, GIPC1, EVPLL, IFNG, RP11-253E3.1, CBY2, GMFG, RP11-190A12.7, ARRDC1, TRGC2, GZMK, TMBIM1, KRTAP4-4,
IGHGP, NECTIN1, METRNL, CH17-8C20.5, CCL8, PTK2B, CD37, BMP4, RP11-328L11.1, H2AJ, SCPEP1, PCED1B, IGLC7, RPL34P34, SACK1H, RPL7P2, LPCAT3, MTND4P13, MTCO2P2, ARSH, BCL11B, RP5-1052M9.1, ABC9-43961700F1.1, TPSAB1, RP11-67P15.1,
RP11-174N3.4, KDF1, DAZ2, FGF20, HMGB1P22, SERF2, MTND4LP1, TLE5, IGHG4, PROM2, BTF3P14, SYNGR2, DVL3, BAMBI, IGLC1, ANXA11, TRBC2, AC008065.1, KRT27, NR2F6, SPINT1, BTG1, RPL18AP3, CDKN1C, BBLN,
TOM1L2, KRTAP4-2, AXIN2, RPL32P14, TTC22, RP11-277P12.6, OTUD1, IER2, CDK2AP2, PWWP2B, SLC16A5, FAM53B, WWC3, CBX4, ELF3, RPL35AP4, GZMM, CDC50B, OR8R1P, IRX2, RPS3AP6, ZNF467, TJP3, SMIM22, RP11-234N17.1,
GGTA1P, TSPYL5, SECTM1, UBALD2, PTPRCAP, C1QA, DUSP2, GAA, SREBF1, DAB2IP, TMC6, B3GALT4, KRT9, RAB40C, LRATD1, CCNO, IGFL1P1, CTD-2184D3.1, PPIAL4E, HLA-DPB1, ACKR1, EEIG1, CD3D, CARD16, FYB1,
RPL23AP59, SOCS1, MAPK13, PYCARD, AC019084.7, NHSL3, FZD1, RPS29, TAGAP, CDC42EP4, EOMES, RAB5B, RPL41P2, DYNLL2, SYT7, CRTAM, RP11-443P15.2, NTRK2, FXYD3, AC012671.2, PKP3, DAZ1, RP11-655G22.2, IGFBP2, RP11-36C20.1,
CHMP4C, PIM1, DAMA-236L13.19, KRTAP2-4, DCANP1, CXCR3, MB, CHMP3, LITAF, RPS20P14, CD8A, AC092066.6, CYCSP45, COX6B1P4, OR4D6, MTCO1P3, CRB3, VSIR, TMEM134, TIMM8BP2, EPS8L1, GRN, RP11-478C6.1, CLDN3, CLEC9A
